# night

Organism: Homo sapiens
Source: Harmonizome dataset GeneRIF Biological Term Annotations
Set type: biological term
Association: gene-biological term associations from literature-supported statements describing functions of genes
Measurement: association by literature curation

Genes (26):
BHLHE23, CLOCK, LCN2, RHO, GRM6, ADIPOQ, ENO2, ARL6IP5, SLC24A1, CACNA1F, COMT, GHRL, CABP4, POC1B, S100B, NYX, LEP, GRK3, CRP, CHM, RDH5, TRPM1, GPR179, GNAT1, COPA,
MIR219A1
